Gene list: benzodiazepine
Species: Homo sapiens
Database: Harmonizome dataset GeneRIF Biological Term Annotations
Description: A group of two-ring heterocyclic compounds consisting of a benzene ring fused to a diazepine ring. (Chemical Entities of Biological Interest Ontology, CHEBI_22720)
Set type: biological term
Association: gene-biological term associations from literature-supported statements describing functions of genes
Measurement: association by literature curation

Genes (14):
ALDH5A1 BAIAP3 BDNF CASP3 CYP2B6 DBI GABRA1 GABRA3 GABRB2 GABRG2 OPRM1 PCNA STAR TSPO
